cornea
Homo sapiens, Harmonizome dataset GeneRIF Biological Term Annotations

The transparent part of the coat of the eyeball that covers the iris and pupil and admits light to the interior. (BRENDA Tissue and Enzyme Source Ontology, BTO_0000286)

Set type: biological term
Association: gene-biological term associations from literature-supported statements describing functions of genes
Measurement: association by literature curation

Genes (42):
- ABCB1 (ATP binding cassette subfamily B member 1)
- ABCC3 (ATP binding cassette subfamily C member 3)
- ABCG2 (ATP binding cassette subfamily G member 2 (JR blood group))
- ALDH3A1 (aldehyde dehydrogenase 3 family member A1)
- ANGPT4 (angiopoietin 4)
- BMI1 (BMI1 proto-oncogene, polycomb ring finger)
- CCL2 (C-C motif chemokine ligand 2)
- CD59 (CD59 molecule (CD59 blood group))
- CDKN2A (cyclin dependent kinase inhibitor 2A)
- CHRDL1 (chordin like 1)
- CSK (C-terminal Src kinase)
- CXCL8 (C-X-C motif chemokine ligand 8)
- DCN (decorin)
- DEFB4A (defensin beta 4A)
- GH1 (growth hormone 1)
- HAVCR1 (hepatitis A virus cellular receptor 1)
- HLA-G (major histocompatibility complex, class I, G)
- HMOX2 (heme oxygenase 2)
- IFNG (interferon gamma)
- IL11 (interleukin 11)
- INSR (insulin receptor)
- KERA (keratocan)
- KRT12 (keratin 12)
- LTF (lactotransferrin)
- MMP14 (matrix metallopeptidase 14)
- NFKB1 (nuclear factor kappa B subunit 1)
- NRG1 (neuregulin 1)
- PITX2 (paired like homeodomain 2)
- PRDM5 (PR/SET domain 5)
- PRG4 (proteoglycan 4)
- REL (REL proto-oncogene, NF-kB subunit)
- RELA (RELA proto-oncogene, NF-kB subunit)
- TGFBI (transforming growth factor beta induced)
- TLR2 (toll like receptor 2)
- TLR9 (toll like receptor 9)
- TNF (tumor necrosis factor)
- TNFSF10 (TNF superfamily member 10)
- TP63 (tumor protein p63)
- TPT1 (tumor protein, translationally-controlled 1)
- VEGFC (vascular endothelial growth factor C)
- VSX1 (visual system homeobox 1)
- ZNF469 (zinc finger protein 469)
